GO term: Derlin-1-VIMP complex
Species: Danio rerio
Database: Gene Ontology annotations
Description: A protein complex containing, in mammals, Derlin-1 and VCP-interacting membrane protein (VIMP). The complex links the p97/VCP-containing ATPase complex with Derlin-1 during translocation of protein substrates from the endoplasmic reticulum to the cytosol for degradation by the cytosolic proteasome.
Identifier: GO:0036502
Synonyms: Derlin-1/VIMP complex
Parent terms: is a membrane protein complex; is a endoplasmic reticulum protein-containing complex; part of endoplasmic reticulum membrane
Aspect: cellular component
Evidence codes: IBA biological aspect of ancestor

Genes annotated directly (1):
- selenos (selenoprotein S): part of, IBA
